CWC15 (Homo sapiens): relations recorded in curated interaction databases

CWC15 interacts with ACTC1 (BioGRID) [PMID 30890647]; ANGPTL4 (BioGRID) [PMID 33961781]; APP (BioGRID) [PMID 21832049]; AQR (IntAct) [PMID 28502770]; ARHGEF19 (IntAct/BioGRID) [PMID 32203420]; ARMC7 (IntAct) [PMID 33509932]; ARMT1 (BioGRID) [PMID 33961781]; ATG16L1 (BioGRID) [PMID 30196744]; BCAS2 (IntAct/BioGRID) [PMID 20176811, 28502770, 33961781]; BUD13 (IntAct) [PMID 33509932]; BUD31 (IntAct) [PMID 28502770]; BZW1 (BioGRID) [PMID 35831314]; CASC3 (IntAct) [PMID 28502770]; CCDC12 (BioGRID) [PMID 33961781]; CDC40 (IntAct) [PMID 28502770]; CDC5L (IntAct/BioGRID) [PMID 11101529, 20176811, 20467437, 28502770, 29395067, 33509932 and 1 more]; CIT (BioGRID) [PMID 31586073]; CPSF6 (BioGRID) [PMID 35271311]; CRIPT (IntAct) [PMID 33509932]; CRNKL1 (IntAct/BioGRID) [PMID 28502770, 33509932, 35831314]; CTBP2 (BioGRID) [PMID 33961781]; CTNNBL1 (IntAct/BioGRID) [PMID 20176811, 22365833, 26186194, 28514442, 33961781, 35271311]; CUL3 (IntAct/BioGRID) [PMID 26949739]; CWC22 (IntAct) [PMID 28502770, 33509932]; CWC27 (IntAct) [PMID 33509932].
CWC15 interacts with DDX23 (BioGRID) [PMID 34079125]; DDX39B (BioGRID) [PMID 35831314]; DHX16 (IntAct) [PMID 33509932]; DHX8 (IntAct/BioGRID) [PMID 28502770, 34079125]; DLST (IntAct/BioGRID) [PMID 29128334]; DNAJC17 (BioGRID) [PMID 33957083, 33961781]; DYNC1H1 (BioGRID) [PMID 35831314]; E2F4 (BioGRID) [PMID 35253629]; EFTUD2 (IntAct) [PMID 28502770, 33509932]; EIF4A3 (IntAct/BioGRID) [PMID 23084401, 28502770]; ENG (IntAct) [PMID 31540324]; ESR2 (IntAct) [PMID 21182203]; EWSR1 (BioGRID) [PMID 24999758]; EZH2 (BioGRID) [PMID 27634302]; FGD1 (IntAct/BioGRID) [PMID 32203420]; FMR1 (IntAct/BioGRID) [PMID 26949739]; FNTB (BioGRID) [PMID 33961781]; GCN1 (BioGRID) [PMID 35831314]; GPKOW (IntAct) [PMID 33509932]; H3C1 (BioGRID) [PMID 26527279]; H3C10 (BioGRID) [PMID 26527279]; H3C11 (BioGRID) [PMID 26527279]; H3C12 (BioGRID) [PMID 26527279]; H3C2 (BioGRID) [PMID 26527279]; H3C3 (BioGRID) [PMID 26527279].
CWC15 interacts with H3C4 (BioGRID) [PMID 26527279]; H3C6 (BioGRID) [PMID 26527279]; H3C7 (BioGRID) [PMID 26527279]; H3C8 (BioGRID) [PMID 26527279]; H4C1 (BioGRID) [PMID 30804502]; H4C11 (BioGRID) [PMID 30804502]; H4C12 (BioGRID) [PMID 30804502]; H4C13 (BioGRID) [PMID 30804502]; H4C14 (BioGRID) [PMID 30804502]; H4C15 (BioGRID) [PMID 30804502]; H4C16 (BioGRID) [PMID 30804502]; H4C2 (BioGRID) [PMID 30804502]; H4C3 (BioGRID) [PMID 30804502]; H4C4 (BioGRID) [PMID 30804502]; H4C5 (BioGRID) [PMID 30804502]; H4C6 (BioGRID) [PMID 30804502]; H4C8 (BioGRID) [PMID 30804502]; H4C9 (BioGRID) [PMID 30804502]; HDLBP (BioGRID) [PMID 36244648]; HNF4A (BIND) [PMID 14988562]; HNRNPA1 (BioGRID) [PMID 35831314]; HNRNPA2B1 (BioGRID) [PMID 35831314]; HNRNPC (BioGRID) [PMID 35831314]; HNRNPM (BioGRID) [PMID 35831314]; HSPA1A (BioGRID) [PMID 32687490].
CWC15 interacts with HSPA1B (BioGRID) [PMID 32687490]; HSPA7 (BioGRID) [PMID 32687490]; HSPA8 (IntAct/BioGRID) [PMID 20176811, 35831314]; ILF2 (BioGRID) [PMID 35831314]; ISY1 (BioGRID) [PMID 33961781]; JUN (IntAct) [PMID 25609649]; LRRK1 (IntAct/BioGRID) [PMID 24947832, 29513927]; LRRK2 (IntAct) [PMID 24947832]; MAGOH (IntAct/BioGRID) [PMID 23084401]; MAGOHB (IntAct) [PMID 28502770]; MAP4K4 (BioGRID) [PMID 32640226]; MYC (BioGRID) [PMID 35013218]; MYCN (BioGRID) [PMID 35013218]; NAA40 (BioGRID) [PMID 33916271]; NR2C2 (BioGRID) [PMID 30463901]; NR3C1 (IntAct) [PMID 20195357]; P4HB (BioGRID) [PMID 35831314]; PCK2 (IntAct/BioGRID) [PMID 26496610]; PDHA1 (IntAct/BioGRID) [PMID 29128334]; PHB1 (IntAct) [PMID 20195357]; PHF5A (IntAct) [PMID 33509932]; PLRG1 (IntAct/BioGRID) [PMID 20176811, 28502770, 33509932, 35831314]; PPIE (BioGRID) [PMID 33961781]; PPIL1 (IntAct/BioGRID) [PMID 28502770, 33961781]; PPIL2 (IntAct) [PMID 33509932].
CWC15 interacts with PPP1CA (BioGRID) [PMID 35831314]; PRKCD (IntAct/BioGRID) [PMID 26496610]; PRKDC (BioGRID) [PMID 35831314]; PRKRIP1 (IntAct) [PMID 28502770]; PRNP (IntAct/BioGRID) [PMID 18482256]; PRPF19 (IntAct/BioGRID) [PMID 20176811, 28502770, 33961781, 35271311, 35831314]; PRPF8 (IntAct) [PMID 28502770, 33509932]; PYHIN1 (BioGRID) [PMID 28077445]; RAC3 (IntAct) [PMID 20195357]; RAF1 (BioGRID) [PMID 36244648]; RBM17 (IntAct/BioGRID) [PMID 22365833]; RBM22 (IntAct) [PMID 28502770]; RBM39 (BioGRID) [PMID 35271311]; RBM48 (IntAct) [PMID 33509932]; RBM8A (IntAct) [PMID 28502770]; RBMX (BioGRID) [PMID 35831314]; RBMX2 (IntAct) [PMID 33509932]; RECQL4 (BioGRID) [PMID 29229926]; RIGI (BioGRID) [PMID 32513696]; RNF113A (IntAct) [PMID 33509932]; SCNM1 (IntAct) [PMID 33509932]; SF1 (BioGRID) [PMID 35831314]; SF3A1 (BioGRID) [PMID 35271311, 35831314]; SF3A2 (IntAct/BioGRID) [PMID 17332742, 35831314]; SF3A3 (BioGRID) [PMID 35831314].
CWC15 interacts with SF3B1 (IntAct/BioGRID) [PMID 33509932, 35271311, 35831314]; SF3B2 (IntAct/BioGRID) [PMID 33509932, 35831314]; SF3B3 (IntAct) [PMID 33509932]; SF3B4 (IntAct/BioGRID) [PMID 22939629, 33509932, 35831314]; SF3B5 (IntAct/BioGRID) [PMID 22939629, 33509932]; SF3B6 (IntAct) [PMID 33509932]; SFPQ (BioGRID) [PMID 35831314]; SGCE (IntAct/BioGRID) [PMID 21988832]; SIRT1 (IntAct/BioGRID) [PMID 26186194, 28514442, 33961781]; SIRT5 (IntAct/BioGRID) [PMID 26186194, 28514442, 33961781]; SLU7 (IntAct/BioGRID) [PMID 28502770, 35831314]; SLX4 (IntAct) [PMID 19596235]; SNIP1 (IntAct/BioGRID) [PMID 30404004, 33509932]; SNRNP200 (IntAct/BioGRID) [PMID 28502770, 33509932, 35831314]; SNRNP40 (IntAct/BioGRID) [PMID 28502770, 33509932, 37689310]; SNRNP70 (BioGRID) [PMID 35831314]; SNRPA (BioGRID) [PMID 35271311, 35831314]; SNRPA1 (IntAct/BioGRID) [PMID 28502770, 33961781, 35831314]; SNRPB (IntAct/BioGRID) [PMID 28502770, 33509932, 35271311]; SNRPB2 (IntAct/BioGRID) [PMID 28502770, 35831314]; SNRPC (BioGRID) [PMID 35271311]; SNRPD1 (IntAct/BioGRID) [PMID 28502770, 33509932, 35831314]; SNRPD2 (IntAct/BioGRID) [PMID 28502770, 33509932, 35831314]; SNRPD3 (IntAct/BioGRID) [PMID 28502770, 33509932, 35831314]; SNRPE (IntAct/BioGRID) [PMID 28502770, 33509932, 33961781].
CWC15 interacts with SNRPF (IntAct) [PMID 28502770, 33509932]; SNRPG (IntAct) [PMID 28502770, 33509932]; SNW1 (IntAct/BioGRID) [PMID 28502770, 33509932, 33961781, 35831314]; SOS2 (BioGRID) [PMID 32203420]; SRRM1 (IntAct/BioGRID) [PMID 33509932, 35831314]; SRRM2 (IntAct) [PMID 28502770, 33509932]; SRSF1 (BioGRID) [PMID 35831314]; SRSF2 (BioGRID) [PMID 35831314]; SUZ12 (BioGRID) [PMID 27634302]; SWSAP1 (IntAct) [PMID 31665741]; SYF2 (IntAct/BioGRID) [PMID 28502770, 33961781]; TERF2IP (BioGRID) [PMID 34079125]; TFIP11 (BioGRID) [PMID 35831314]; TNIP2 (BioGRID) [PMID 27609421]; TOP1 (BioGRID) [PMID 35271311]; TOP2A (BioGRID) [PMID 35831314]; TSSC4 (BioGRID) [PMID 33961781]; U2AF2 (BioGRID) [PMID 35831314]; USB1 (BioGRID) [PMID 33961781]; USP13 (BioGRID) [PMID 35831314]; XAB2 (IntAct) [PMID 28502770]; ZC3H18 (BioGRID) [PMID 29298432]; ZRANB1 (BioGRID) [PMID 35944360].
CWC15 is in a complex with ACIN1 (CORUM) [PMID 12226669]; ALYREF (CORUM) [PMID 11991638, 12226669]; AQR (CORUM) [PMID 11991638, 12226669]; BCAS2 (IntAct/CORUM) [PMID 11101529, 12226669, 14681455, 20176811, 23742842, 26381213]; BUD13 (CORUM) [PMID 12226669]; BUD31 (CORUM) [PMID 12226669]; BZW1 (CORUM) [PMID 11101529]; CACTIN (CORUM) [PMID 11991638, 12226669]; CD2BP2 (CORUM) [PMID 12226669]; CDC40 (CORUM) [PMID 11991638, 12226669]; CDC5L (IntAct/CORUM) [PMID 11101529, 11991638, 12226669, 14681455, 20176811, 23742842 and 1 more]; CDK12 (CORUM) [PMID 12226669]; CFAP20 (CORUM) [PMID 12226669]; CIRBP (CORUM) [PMID 12226669]; CPSF6 (CORUM) [PMID 12226669]; CRNKL1 (CORUM) [PMID 11991638, 12226669]; CTNNBL1 (IntAct/CORUM) [PMID 12226669, 14681455, 20176811, 23742842, 26381213]; CWC22 (CORUM) [PMID 11991638, 12226669]; CWC27 (CORUM) [PMID 11991638]; DDX17 (CORUM) [PMID 12226669]; DDX23 (CORUM) [PMID 11991638, 12226669]; DDX39B (CORUM) [PMID 12226669]; DDX3X (CORUM) [PMID 12226669]; DDX41 (CORUM) [PMID 11991638, 12226669]; DDX46 (CORUM) [PMID 12226669].
CWC15 is in a complex with DDX5 (CORUM) [PMID 11991638, 12226669]; DHX15 (CORUM) [PMID 12226669]; DHX16 (CORUM) [PMID 12226669]; DHX35 (CORUM) [PMID 11991638]; DHX38 (CORUM) [PMID 11991638, 12226669]; DHX8 (CORUM) [PMID 11991638, 12226669]; DHX9 (CORUM) [PMID 12226669]; DNAJC8 (CORUM) [PMID 12226669]; DYNC1H1 (CORUM) [PMID 11101529]; EFTUD2 (CORUM) [PMID 11991638, 12226669]; EIF4A3 (CORUM) [PMID 11991638, 12226669]; ESS2 (CORUM) [PMID 11991638, 12226669]; FRG1 (CORUM) [PMID 11991638]; GCN1 (CORUM) [PMID 11101529]; GPATCH1 (CORUM) [PMID 11991638]; HNRNPA1 (CORUM) [PMID 11991638]; HNRNPA2B1 (CORUM) [PMID 11991638]; HNRNPA3 (CORUM) [PMID 11991638]; HNRNPC (CORUM) [PMID 11991638]; HNRNPF (CORUM) [PMID 11991638]; HNRNPH1 (CORUM) [PMID 11991638]; HNRNPK (CORUM) [PMID 11991638]; HNRNPM (CORUM) [PMID 11991638]; HNRNPR (CORUM) [PMID 11991638]; HNRNPU (CORUM) [PMID 11991638].
CWC15 is in a complex with HSPA8 (IntAct/CORUM) [PMID 11101529, 14681455, 20176811, 23742842, 26381213]; HTATSF1 (CORUM) [PMID 12226669]; IGF2BP3 (CORUM) [PMID 12226669]; IK (CORUM) [PMID 12226669]; ILF2 (CORUM) [PMID 11101529]; ISY1 (CORUM) [PMID 11991638, 12226669]; LSM2 (CORUM) [PMID 11991638, 12226669]; LSM3 (CORUM) [PMID 11991638, 12226669]; LSM4 (CORUM) [PMID 12226669]; LSM6 (CORUM) [PMID 12226669]; LSM7 (CORUM) [PMID 12226669]; LUC7L3 (CORUM) [PMID 12226669]; MAGOH (CORUM) [PMID 11991638, 12226669]; MFAP1 (CORUM) [PMID 12226669]; MOV10 (CORUM) [PMID 12226669]; MTREX (CORUM) [PMID 11991638, 12226669]; NCBP1 (CORUM) [PMID 12226669]; NCBP2 (CORUM) [PMID 12226669]; NUDT21 (CORUM) [PMID 12226669]; PABPC1 (CORUM) [PMID 11991638, 12226669]; PAXBP1 (CORUM) [PMID 12226669]; PLRG1 (IntAct/CORUM) [PMID 11101529, 11991638, 12226669, 14681455, 20176811, 23742842 and 1 more]; PNN (CORUM) [PMID 11991638]; PPIE (CORUM) [PMID 11991638, 12226669]; PPIH (CORUM) [PMID 12226669].
CWC15 is in a complex with PPIL1 (CORUM) [PMID 11991638, 12226669]; PPIL2 (CORUM) [PMID 12226669]; PPIL3 (CORUM) [PMID 11991638, 12226669]; PPM1D (CORUM) [PMID 11101529]; PPM1G (CORUM) [PMID 12226669]; PPP1CA (CORUM) [PMID 11101529]; PPWD1 (CORUM) [PMID 11991638, 12226669]; PRKDC (CORUM) [PMID 11101529]; PRP4K (CORUM) [PMID 11991638, 12226669]; PRPF18 (CORUM) [PMID 12226669]; PRPF19 (IntAct/CORUM) [PMID 11101529, 11991638, 12226669, 14681455, 20176811, 23742842 and 1 more]; PRPF3 (CORUM) [PMID 12226669]; PRPF31 (CORUM) [PMID 12226669]; PRPF4 (CORUM) [PMID 12226669]; PRPF40A (CORUM) [PMID 12226669]; PRPF6 (CORUM) [PMID 11991638, 12226669]; PRPF8 (CORUM) [PMID 11991638, 12226669]; PUF60 (CORUM) [PMID 12226669]; RALY (CORUM) [PMID 11991638]; RBM15 (CORUM) [PMID 12226669]; RBM17 (CORUM) [PMID 12226669]; RBM22 (CORUM) [PMID 11991638, 12226669]; RBM25 (CORUM) [PMID 12226669]; RBM39 (CORUM) [PMID 12226669]; RBM8A (CORUM) [PMID 11991638, 12226669].
CWC15 is in a complex with RBMX (CORUM) [PMID 11101529, 11991638]; RNPS1 (CORUM) [PMID 12226669]; SART1 (CORUM) [PMID 11991638, 12226669]; SCAF8 (CORUM) [PMID 11101529]; SF1 (CORUM) [PMID 12226669]; SF3A1 (CORUM) [PMID 11991638, 12226669]; SF3A2 (CORUM) [PMID 11991638, 12226669]; SF3A3 (CORUM) [PMID 11991638, 12226669]; SF3B1 (CORUM) [PMID 11101529, 11991638, 12226669]; SF3B2 (CORUM) [PMID 11101529, 11991638, 12226669]; SF3B3 (CORUM) [PMID 11991638, 12226669]; SF3B4 (CORUM) [PMID 11101529, 12226669]; SF3B6 (CORUM) [PMID 12226669]; SFI1 (CORUM) [PMID 11101529]; SFPQ (CORUM) [PMID 11101529]; SLU7 (CORUM) [PMID 11991638, 12226669]; SMNDC1 (CORUM) [PMID 12226669]; SMU1 (CORUM) [PMID 12226669]; SNRNP200 (CORUM) [PMID 11991638, 12226669]; SNRNP27 (CORUM) [PMID 12226669]; SNRNP40 (CORUM) [PMID 11991638, 12226669]; SNRNP70 (CORUM) [PMID 12226669]; SNRPA (CORUM) [PMID 11101529, 12226669]; SNRPA1 (CORUM) [PMID 11101529, 11991638, 12226669]; SNRPB (CORUM) [PMID 11991638, 12226669].
CWC15 is in a complex with SNRPB2 (CORUM) [PMID 11991638, 12226669]; SNRPC (CORUM) [PMID 12226669]; SNRPD1 (CORUM) [PMID 11101529, 11991638, 12226669]; SNRPD2 (CORUM) [PMID 11101529, 11991638, 12226669]; SNRPD3 (CORUM) [PMID 11101529, 11991638, 12226669]; SNRPE (CORUM) [PMID 11991638, 12226669]; SNRPF (CORUM) [PMID 11991638, 12226669]; SNRPG (CORUM) [PMID 11991638, 12226669]; SNU13 (CORUM) [PMID 12226669]; SNW1 (CORUM) [PMID 11991638, 12226669]; SPEN (CORUM) [PMID 12226669]; SRRM1 (CORUM) [PMID 11101529, 11991638, 12226669]; SRRM2 (CORUM) [PMID 11991638, 12226669]; SRRT (CORUM) [PMID 12226669]; SRSF1 (CORUM) [PMID 11101529, 11991638, 12226669]; SRSF11 (CORUM) [PMID 12226669]; SRSF2 (CORUM) [PMID 11101529, 12226669]; SRSF3 (CORUM) [PMID 12226669]; SRSF4 (CORUM) [PMID 12226669]; SRSF5 (CORUM) [PMID 12226669]; SRSF6 (CORUM) [PMID 12226669]; SRSF7 (CORUM) [PMID 12226669]; SRSF9 (CORUM) [PMID 12226669]; SYF2 (CORUM) [PMID 11991638, 12226669]; SYNCRIP (CORUM) [PMID 11991638].
CWC15 is in a complex with TCERG1 (CORUM) [PMID 12226669]; TCF4 (CORUM) [PMID 11101529]; TFIP11 (CORUM) [PMID 11991638, 12226669]; THOC1 (CORUM) [PMID 12226669]; THOC2 (CORUM) [PMID 12226669]; THOC3 (CORUM) [PMID 12226669]; THOC5 (CORUM) [PMID 12226669]; THOC6 (CORUM) [PMID 12226669]; THOC7 (CORUM) [PMID 12226669]; TOP2A (CORUM) [PMID 11101529]; TRA2B (CORUM) [PMID 12226669]; TRIR (CORUM) [PMID 12226669]; TXNL4A (CORUM) [PMID 12226669]; U2AF1 (CORUM) [PMID 11991638, 12226669]; U2AF2 (CORUM) [PMID 12226669]; U2SURP (CORUM) [PMID 12226669]; USP39 (CORUM) [PMID 12226669]; VIRMA (CORUM) [PMID 12226669]; WBP11 (CORUM) [PMID 12226669]; WDR83 (CORUM) [PMID 11991638]; WTAP (CORUM) [PMID 12226669]; XAB2 (CORUM) [PMID 11991638, 12226669]; ZCCHC8 (CORUM) [PMID 11991638]; ZNF207 (CORUM) [PMID 12226669].